epidermolysis bullosa, junctional 5A, intermediate
Homo sapiens, GenCC gene-disease validity submissions

Identifier: MONDO:0030768

Genes (1):
- ITGB4 (integrin subunit beta 4): strong (semidominant, PanelApp Australia) PMID:9670011 PMID:11328943
